microRNA family (representative): cel-miR-785
Species: Caenorhabditis elegans
Database: TargetScan Worm 6.2
Method: predicted from conserved seed matches in 3' UTRs; 8mer sites are usually the strongest, then 7mer-m8 and 7mer-A1

Predicted targets with a conserved site (409):
syd-9 gck-2 plst-1 F52A8.3 mrp-7 panl-3 hmg-1.2 nipa-1 sel-7 F21D12.3 tbcb-1 mtpn-1 kdin-1 tsp-12 adt-2 gly-9 Y67A10A.7 let-413 pat-12 gly-7 snf-3 F46H5.7 C51E3.9 myo-5 nrx-1
alg-1 vpr-1 vrk-1 jac-1 hrpf-2 obr-1 top-3A F28B3.1 sas-4 ssna-1 C32F10.8 rpn-6.1 snt-1 pfn-1 R03G5.7 coh-1 pole-3 elks-1 glc-3 nssp-24 prel-1 F26F12.4 lron-1 nmy-1 slc-25A51
T13H5.1 sul-1 dyf-7 C11D2.4 rab-1 htz-1 bmy-1 eva-1 cah-6 Y15E3A.4 mec-14 moc-5 peptidase Y49G5B.1 K11H3.5 gakh-1 F40A3.1 col-178 C43F9.5 bus-19 K09G1.1 F55C10.5 cnt-2 rep-1 dnj-8
nex-1 rab-35 ipla-2 F41F3.8 ect-2 let-2 hpk-1 R12C12.9 sly-1 ipla-3 T02G5.7 T04C9.1 C30G4.7 pph-1 odr-3 H13N06.2 atf-7 cex-2 Y67D8C.9 ppk-3 rpy-1 cyn-7 tag-275 gon-2 nhr-14
sqv-5 mct-6 ptrn-1 ZK418.5 F26F12.3 rimb-1 noca-2 wdr-62 C24A3.2 gip-2 flwr-1 rlbp-1 arl-13 pgap-2 uda-1 pdha-1 F28C1.3 apa-2 vha-19 ain-1 dnj-7 gbb-1 M60.7 frpr-9 M02F4.3
F54C8.7 unc-57 sup-17 gld-2 ivns-1 C37A5.11 R10D12.1 ZK512.11 unc-132 rbc-2 man(9)-alpha-mannosidase Calmodulin abhd-14 F46G11.6 lin-32 wrk-1 swt-3 R07E5.7 F56C9.10 let-60 C34B4.3 W05H12.1 ipla-7 F09E5.3 srh-30
K10C3.4 pap-1 cnt-1 cdh-4 aps-2 rpia-1 F18H3.4 rsf-1 metr-1 phospholipase ceh-44 mlp-1 K02A2.5 unc-26 lem-3 rbc-1 ceh-38 F55A11.1 mct-3 eat-20 ced-11 spe-39 dnj-14 B0379.1 aak-1
ppfr-1 clik-2 ttc-17 ccm-3 ppm-1.H mig-2 pdi-2 sax-3 tbc-12 max-1 syx-3 thk-1 fath-1 ncr-1 C15C8.8 T23B5.3 oga-1 C07A9.12 cdk-5 cyk-1 unc-83 sams-4 Hexokinases drn-1 skr-19
cyk-3 utx-1 mask-1 clic-1 ref-2 ags-3 F57A8.1 bris-1 unc-41 cpx-1 ifet-1 lron-15 ZK265.7 chat-1 unc-104 F21F3.7 aakg-4 unc-43 inx-10 vha-12 fos-1 K11H12.7 dhhc-14 shc-2 mrp-6
vha-8 sftd-3 myo-2 vha-13 pkhm-2 ina-1 ajm-1 cids-1 F44E2.10 T01G1.2 pak-1 unc-11 F54E4.3 K07C5.3 kpc-1 lelo-2 jkk-1 C26F1.3 sup-36 grl-4 pitr-1 ZK1290.5 sem-4 snpn-1 sem-5
D2045.7 F44A2.5 rnr-2 gpcp-1 pop-1 C34D10.1 lin-39 hlh-1 inx-11 smg-3 syg-1 wip-1 psd-1 mac-1 ehs-1 lrp-2 Y67H2A.10 ulp-4 C28H8.3 C14H10.2 B0001.4 soc-2 slc-17.2 aminomethytransferase cox-6B
tbc-7 egl-19 lin-66 tbg-1 sox-2 ced-2 rnr-1 arx-2 mig-38 M176.11 tir-1 kin-29 nosr-1 scc-2 cex-1 klp-12 H12D21.9 scd-1 tgn-38 Y66D12A.24 smc-3 let-363 lim-7 ifc-2 adsl-1
fzr-1 dpff-1 rab-3 gly-10 swt-1 Y54G2A.26 arx-1 gldi-2 aat-1 DH11.4 let-19 molo-1 par-6 plc-1 gpr-158 ldb-1 sid-1 ZC190.4 nhr-31 clc-9 F47B7.2 xpo-3 F07C6.4 frm-3 mab-20
C17G1.5 F08F3.10 saps-1 cpn-4 M176.5 vha-15 T24F1.4 ima-3 tag-325 acd-2 mca-3 gly-5 gck-1 erm-1 puf-9 F32A11.1 vav-1 wapl-1 unc-96 unc-52 C05A9.2 fli-1 orc-2 tag-180 cca-1
clh-5 flp-18 M04B2.7 K03A11.5 ace-3 mics-1 arx-6 phac-1 peb-1 rabi-1 ccr-4 dpy-23 hmg-5 nas-7 swsn-7 crml-1 unc-70 vha-11 pdcd-2 rabn-5 C15C8.7 W04G3.5 smf-1 lin-11 tbc-1
ubc-6 htrl-1 cfim-2 C16C2.4 F35G2.1 unc-9 calponin hsp-12.2 pigs-1 arrd-6 pgp-4 myo-6 lec-3 anc-1 seb-3 madf-5 tag-278 Y97E10AR.6 zig-11 lim-9 oac-46 dpy-11 C05E11.3 olrn-1 hmr-1
W02B8.1 hinf-1 gpb-1 H14A12.3 gon-1 ZC328.3 hexokinase vang-1 CC8.1
